Disease: primary autosomal recessive microcephaly 25
Species: Rattus norvegicus
Database: Alliance of Genome Resources disease annotations
Description: A primary autosomal recessive microcephaly that has material basis in homozygous mutation in the MAP11 gene on chromosome 7q22.
Identifier: DOID:0051036
Synonyms: MCPH25
Parent terms: is a autosomal recessive primary microcephaly
Evidence codes: IEA electronic annotation

Associated genes (1):
- Trappc14 (trafficking protein particle complex subunit 14): implicated via orthology, IEA based on TRAPPC14 (Hsa)
